Organism: Homo sapiens
Source: Harmonizome dataset TargetScan Predicted Nonconserved microRNA Targets
Set type: microRNA
Association: target gene-microRNA associations predicted using nonconserved miRNA seed sequences
Measurement: association by computational motif search

Genes (554):
TMA16, MBLAC2, GPBP1L1, UGT2A3, VWA5A, GTPBP3, TTK, UEVLD, PRKAG2, COL5A1, USPL1, PABIR3, PMCH, HLA-DRA, CRHBP, AMIGO2, PHLDA1, CFAP61, ID3, TLCD4, PNN, SLITRK2, PAX3, ZNF605, USP1,
PRTG, PBX2, TP53TG3B, NUDT16, NDUFAF6, RFC3, TP53TG3, SGTB, TAF1, C12orf75, POLR3K, TUSC3, ZCCHC17, RASL11B, AKAP9, ARL5A, DNAI4, NUP153, LNPK, ZNF134, SNRPB2, IMMT, CLEC14A, FASTKD4, NETO1,
HMG20A, SVIP, CD200R1, POLR1B, DSG2, ASCC3, SPTLC1, SWI5, MCHR2, SMG7, SMIM20, ARLN, HOXB5, PLEKHA7, HMGB2, ADSS1, CALCR, GET1, SCG2, GABRA6, IYD, TPGS2, TFB1M, PDZD8, DEGS1,
MRPS10, PDYN, SACK1C, CXCR4, CARTPT, MSR1, SLC38A4, ZNF382, TMX4, STK24, CWF19L1, TET2, ABLIM3, NAT2, SHROOM1, NAT1, DMRT3, NRG1, SPTBN1, DOCK8, TRPM6, SPAG16, NIPSNAP2, VLDLR, TARDBP,
PDS5A, TRPM8, CLASP1, BIRC2, GPLD1, NRG4, RDH10, HOATZ, NOS2, RNF39, RABL3, TBC1D8B, CEP44, TRAF3IP2, ITGA2, NPAS2, ZFR, FGF13, MFSD6, CERS3, PEG3, PRPSAP2, SLC26A5, IL38, ZNF608,
PPP1R14A, TVP23C-CDRT4, IRF5, CLDN8, CDC6, UBE4B, ZNF12, C15orf62, ELF1, RFK, PCMTD1, FSCB, ASPH, FZD10, HOXD9, CCDC172, CDRT4, CAPN1, WSCD2, ZBTB24, GRM3, CMSS1, CERT1, SP2, RRM2,
KRTAP5-7, LYPLA1, RAB11A, PELO, PDE4A, FAM117A, OTUD1, PCSK5, ADRB3, USP46, ALG6, RAPGEF6, ITGAV, USP38, OR7A5, ARMCX1, LOC100505549, SNAP23, LAPTM5, TERF1, RNF2, DDX24, MLLT10, TMEM140, CRIP3,
CCDC184, TGIF2LY, NF1, ZNF37A, TMEM267, MID2, WEE1, PTPRR, NRN1, EPM2AIP1, IL36G, ANKMY2, STK17A, EEF1E1, KCNU1, SRP72, CCDC136, ELL2, MSRB3, C1GALT1, HPSE, CSE1L, SSTR2, GORASP2, RIC1,
DCAF4L1, BDP1, SH3TC2, LRIT3, RNF11, RAD51, DGKE, TRPA1, CHRNA7, NUAK2, TCEAL1, MMRN2, OXCT1, MAGEA1, PLXNA4, AZIN1, CT45A5, NRP1, RIMKLB, C5AR1, SC5D, TAGLN3, CHRFAM7A, CMTM6, MATCAP2,
SPIN2B, CCL23, OPTC, ITM2B, TCEAL7, MRPS14, NAP1L3, IDI1, ANKRD18A, ARHGAP12, PRKACB, TIFA, MED27, PLIN1, DCAF5, GRIA2, ATPAF1, MPI, SNX21, DENND1B, OPALIN, TBXT, SLC4A10, TTN, CCDC93,
EGR1, GNG12, AGPAT5, THYN1, NONO, C4orf46, MIS12, TOP2B, PBLD, SPHKAP, ZNF571, TBL1Y, LYRM7, FIBIN, MYO16, UGDH, GOLM1, C12orf76, KLF10, RTCA, RNF6, ELOVL1, ZFAND4, MXI1, HSPA6,
COMMD5, KCNQ3, ENPP4, GIMAP8, TMEM135, MAP7D3, HMOX1, VIRMA, IDH3A, PBRM1, AKR1C2, IFT57, GBP1, HPS5, CD47, MCF2, SCGB2A1, JRKL, NPTN, SYT14, CPEB4, C17orf75, ACVR2A, FAM110B, SON,
TSLP, DGCR2, CRPPA, IFNAR1, IFT74, RIMS1, BNIP3, ABCB10, CYB5R4, RPS6KB1, IL22RA1, ZCCHC14, MARK3, TNIK, VMA22, NPAP1, SYNCRIP, DIDO1, DACT1, ZNF197, NEIL3, RAC2, FOXO3, KBTBD8, MAGED4B,
MSRA, FAXC, PAQR8, MAGED4, FGF9, LCT, CDCA3, SLC71A1, CDK9, PRRG2, FZD7, ZBTB1, DGKA, RBFOX2, PHF11, CHM, SSX4B, EIF5B, LRRC27, SUCLG2, GNL1, DCAF12, SHPRH, EPPK1, CELF1,
DLK1, KIF11, SF3B1, HNMT, OR2L13, C1orf56, DEPTOR, MTDH, WHAMM, PRDM2, GAB2, NFATC3, KLRG1, KLF11, RIMS3, PIGH, DKC1, CTLA4, ZPBP2, SENP6, ESYT3, TP53BP1, DIPK1C, RSBN1, SSX4,
IMP3, HCAR1, ALS2, LIG4, LLPH, RECK, FLVCR1, KLRC3, DSCR4, GLI3, PDP2, PPP1R15B, MSRB2, SMARCC1, STK25, STXBP5, MTSS1, SKIDA1, PI15, TAX1BP1, NUTM2G, HCCS, MARCHF6, NUTM2F, ACLY,
RPL13, CNTN2, COBLL1, ABI1, FPGT-TNNI3K, RHOT1, LCOR, ZNF473, F11R, TRDMT1, NIPAL3, DCAF17, CEP43, IMPA1, NATD1, ANXA3, PSMA8, HMGCR, TNNI3K, TMEM131L, MAP7D2, NRXN1, RREB1, BRAF, ABHD17C,
HTR2C, BEND7, SLC22A3, GCM2, PAK5, TSPYL5, GTF3C3, ENTPD6, DGKG, OR11A1, MASTL, KARS1, BCL9L, GRM6, MAP3K20, LSM14B, ATOH7, SPATA13, RTN1, ASF1B, TCP10L2, SLC25A43, ITPRIP, CUL4A, DIAPH1,
RCBTB2, FLRT3, COX6C, ZFP14, PABIR1, LSM4, ADRB1, SBDS, SMIM8, LEFTY1, KLF17, CRYGB, SLC67A2, IDS, TMEM64, DEFA5, SPDYA, RNF182, ADAM18, NGEF, LDAF1, RPL22, VPS13B, PPM1B, CFTR,
ARMC8, RILPL1, TOP3A, FAM120AOS, CSNK1G3, ERMP1, YAF2, TENT5C, HECTD2, SLC12A3, ARPC5L, MAPK6, EML1, SLC30A3, ZSCAN23, TIGD2, CYTL1, SEH1L, KIF21A, TDRD10, CD209, MED18, THBD, BMS1, ITFG1,
GASK1B, MAPKAPK3, BLTP3B, CWC15, RALB, MRPL19, CCR6, MIMS2, GNPTAB, MTUS1, PROS1, CISD2, SLC7A2, YTHDC2, TMEM87B, GPHRB, DNAJB7, GABBR1, UPF3B, FZD5, BCLAF1, MEAK7, DDX10, TIA1, CRAMP1,
SESN1, RNF138, MCPH1, CDC73, TMEM220, CEP19, ADAMTS9, ESRRG, SLC60A2, PTGR2, PATE4, SMOC1, MBNL3, ARL13B, FCRLB, CTSV, TRPC4AP, WWC2, PRMT6, KIAA1328, FOXF2, RSPO3, DENND5B, TSPAN3, F2RL1,
SNX3, TESMIN, TRIM36, PRRG4

Set: hsa-miR-4731-3p
Link: http://www.targetscan.org/cgi-bin/targetscan/vert_70/targetscan.cgi?mirg=hsa-miR-4731-3p
